# ATMIN (ATM interactor)

Organism: Homo sapiens
Source: ChEA3, ARCHS4 co-expression library
Content: the 300 genes whose expression follows the factor's most closely across public RNA-seq samples

Co-expressed genes (300):
RAD23B CLTC CSDE1 ARHGAP35 ZNF664 DYNLL2 TRIM60P10Y ELOCP4 NMTRS-TGA3-1 IGHD1-1 IGHD1-14 IGHD1-20 IGHD1-26 IGHD1-7 IGHD1OR15-1A IGHD1OR15-1B IGHD2-21 IGHD4-11 IGHD4-17 IGHD4-23 IGHD4-4 IGHD4OR15-4A IGHD4OR15-4B IGHD5-12 IGHD5-18
IGHD5-24 IGHD5-5 IGHD5OR15-5A IGHD5OR15-5B IGHD6-13 IGHD6-19 IGHD6-25 IGHD6-6 IGHD7-27 IGHVIII-22-2 TRBD1 TRDD1 TRDD2 TRDD3 IGHD3OR15-3A IGHD3OR15-3B TSPY21P ELOCP13 KRTAP5-14P YWHAEP2 MTND3P3 TSPY16P IGHD2OR15-2A IGHD2OR15-2B IPO7
ELOCP9 CDY8P USP32 PANK3 TRIM37 EIF4B MED13 DAG1 MTND3P20 TRIP12 BLTP2 NCKAP1 YWHAG CDC42BPB RYK IGKV2D-36 ELOCP10 ELOCP34 UBFD1 ZNF217 ESRP1 ARF3 JPT2 GTF2IP4 USP9YP24
NRAS CRIPTOP1 BRK1P2 MLEC HDLBP CAMSAP2 SMARCD2 LRPPRC FAM168B CNOT1 IGHVII-67-1 GSK3B TJP1 NSD1 PTPN11 CMTM4 BPNT2 UBQLN1 NACC1 TCF20 ELOCP17 CDH1 UBE2V1P7 ZDHHC20 QSER1
TOMM70 XPO1 RBM15B GTF3C4 RBMY2UP FAM120A STRN KCTD3 TNPO1 CANX CKAP5 TLK2 NOP9 CCDC6 SELENOI ZMYND11 DDB1 ECPAS IGSF3 SPIN1 GNB1 NCOA3 GRHL2 LARP1 IPO5
PKP4 USP7 HDGF TM9SF3 ZFP91 VAPB NUFIP2 GTF2I ATP9A IRS1 ESRP2 MEX3C LSM14B HIPK1 SEMA3C ICE1 CACNG4 UHMK1 UBE2Q1 DHX9 GTF3C1 CAPRIN1 AGFG1 NUCKS1 SULF2
NFE2L1 SP1 ITPRID2 ARHGDIB RAD21 NAA50 FEM1B HACD2 HECTD1 AFF4 UBE3C GMFG HUWE1 CBX1 ARFGEF2 EIF4G1 WDR82 TWF1 EFR3A ACACA PURB FKBP4 USO1 SLC25A45 RPS6KB1
SNX12 LRRC59 ALMS1 GPR107 ATXN1L OPA1 AP2B1 TPT1 SPTSSB UBE2Z APH1A ELOCP11 ELOCP16 TEAD1 CHD4 PDS5A ABHD17AP7 ATXN7L3 SH3BGRL3 SCRN1 TRIM33 CSE1L B2M PAFAH1B1 KPNB1
EEF1A2 ARCN1 YES1 CERS6 UBR5 BMPR2 TRAF7 KDM1A RPL3P2 SLC16A6P1 SETD7 SACK1B AKT1 PRKCI URI1 ICMT STK39 OCRL AP1G1 AKAP11 RACGAP1 ACLY TASOR2 PSMB10 RPL12
CLPTM1L GSE1 KTN1 PTBP3 RAB15 RBM12 CTNNA1 GFRA1 OSBP APP SLK NUP153 PIP5K1A PTPRK RCC2 XPOT HYOU1 PRPF8 TMEM64 PTPA SMARCC1 SLC25A24 AGAP1 FOXA1 ITGAV
WASL AARS1 PIK3C2A MYO1B KRT80 SLC39A6 DDX42 MAPK6 SMG7 SEPTIN10 CELSR2 RPS21P8 TEAD2 UBP1 AP1S1 RILPL2 ETF1 YTHDF1 GCN1 BCL9L HNRNPL RC3H2 DICER1 BAZ1B MGAT5
UBE2H PSMB9 ZFYVE9 ZMYM4 NACC2 IGHV1OR16-2 EMP3 GNPNAT1 CTNND1 PAK2 G3BP1 EEF2 GNAS EIF3B DNAJC13 IGHVII-49-1 IGLV3-31 CERS2 MEX3D CCDC47 TRIM28 ZCCHC14 WAC SACK1H KIF5B
